Kinase: CDK6 (cyclin dependent kinase 6)
Organism: Homo sapiens
Source: KEA3, NetworKIN library
Content: substrates predicted by NetworKIN

Predicted substrates (63):
AFF1, AKT1, AR, BCAS1, BCL2, BCL2L1, CCNA2, CCNB1, CCND1, CCND2, CCND3, CCNE1, CCNE2, CCNH, CCNL1, CDC25A, CDC25B, CDC25C, CDC37, CDC6, CDK2, CDK4, CDK6, CDKN1B, CDKN1C,
CDKN2A, CDKN2B, CDKN2D, CLDN12, CTNNB1, DDIT3, E2F1, E2F2, E2F3, EIF2AK1, HDAC1, HSP90AA1, IFI27, LARP6, MCM10, MCM2, MCM4, MCM6, MYC, NPM1, PARP1, PRKAR2A, PSMF1, RAF1, RB1,
RBL1, RBL2, SP1, STK11, SUMO1, SUV39H1, TARDBP, TFDP1, TNFAIP3, TP53, TRPC6, WDR77, ZKSCAN1
